RUNX3 (RUNX family transcription factor 3)
Homo sapiens, ChEA3 tissue library, liver

Content: genes co-expressed with the factor in samples of this tissue

Co-expressed genes (300):
CD53, KLRD1, ITGB2, CYTIP, HSH2D, S1PR5, KIR2DL4, CTSW, SH2D1B, ITK, FYN, CST7, S1PR4, SH2D2A, THEMIS2, MYO1G, PRF1, DEF6, SLAMF6, IL18RAP, KIR3DL2, TMIGD2, APBA2, FCMR, ARHGAP25,
RAC2, RASSF5, RASAL3, NCR1, TRBJ2-1, NCR3, TRBJ2-2, PIK3R5, FCRL3, ZFP36L2, CORO1A, SYTL3, PTPRC, ZAP70, EMB, GFI1, SLA, PVRIG, FCRL6, GZMB, TRAF3IP3, CCND3, APOBEC3G, TBX21, LAX1,
CD247, SASH3, ITGAL, IKZF1, ABI3, KLRF1, YPEL1, STK10, LCP1, PTPRCAP, PRKCH, ARHGAP30, ZDHHC20P1, KLRK1, ADGRE5, PLCL2, SEPTIN1, SELPLG, GZMA, NKG7, RNF166, FGR, FSD1, KIR2DL1, EFHD2,
KIR3DL1, KIR3DP1, TMC8, IL2RG, MYO1F, TRGC1, ARHGAP45, KIR2DS1, GPR65, PARP8, TXK, TBC1D10C, ARHGEF3, GNLY, CASP8, TRBJ2-7, DTHD1, TRAV8-5, TRBC1, IL16, ARL4C, RCSD1, RASSF1, TRGV10, LINGO3,
FCGR3A, SIPA1, RP11-705C15.2, GPR25, KIR2DL3, RP1-164L12.1, GZMM, KIR2DS5, ETS1, FGFBP2, TRBJ1-5, SMAP2, AC013264.1, PTPN4, IL10RA, PTGER4, ALOX5AP, HOPX, GZMH, RP11-95M15.2, ACAP1, CCL3, NLRC3, TRGJP2, TRGV7,
CD96, GNG2, HCLS1, RP11-493E3.2, TKTL1, KIR3DS1, PIK3IP1, KLRC4-KLRK1, KLRG1, OR1D4, ZBP1, RP4-742C19.12, CXCR4, FGD3, ARHGEF1, CD2, INPP5D, CARD11, PTPN22, LAT2, RP11-167N4.4, IL12RB1, LCK, HCST, CD300A,
SYK, HAVCR2, IL2RB, LSP1, KRT2, RASA2, TRBJ2-4, PTPN6, MATK, TIGIT, LINGO2, CCL4, SNX20, RP11-277P12.6, STAT4, RP11-804M7.2, ARID5A, EOMES, RP11-23J18.1, INPP4A, PIK3CD, CYRIB, PSTPIP1, TOMM20P2, PTGER2,
P2RY8, TRGV8, KIR2DS4, CD38, TRGV9, DUSP1, JAKMIP1, KIR2DP1, RP11-182I10.2, KIR2DL5B, TRBJ2-3, JAK1, BIN2, DENND2D, GIMAP6, GIMAP7, RP11-402J7.2, PLAC8, SAMD3, PYHIN1, MAP4K1, TRGJP, IL12RB2, TRBJ2-5, KLRC4,
CD244, TRDJ1, KIR2DL5A, CORO7, GNGT2, LPXN, RASGRP1, HLA-E, CD8A, TRGJP1, CYFIP2, E2F3P1, GZMOP, SLFN12L, P2RX5, GIMAP1-GIMAP5, TRBJ2-2P, PTGDR, USP28, KLRC1, TNFSF8, ITPRIPL1, PRKCQ, ZFP36, PTK2B,
SLAMF7, BTG1, TRBJ1-1, HENMT1, CMC1, MEI1, PIM2, TXNIP, AC004824.1, AC004824.2, DOCK2, AC008746.9, KLRB1, KLRC2, GSAP, GBP5, GIMAP1, CYTH1, TRBC2, AMZ2P2, RP11-1094M14.7, RPL36P20, ARHGAP9, SNAI3, TSC22D3,
CD7, COLQ, TRGC2, AOAH, PTPN7, PPP2R5C, MCTP2, GPR171, CCDC69, TRBJ1-4, LIMD2, DENND1C, SUN2, AC079199.2, OR1D5, CX3CR1, RP11-1252D15.1, TRBJ1-3, LCP2, GLIPR2, BET1P1, RP11-57A24.2, DOK2, RP11-1094M14.8, H3-3B,
TNFRSF18, MBP, CCDC88B, RHOH, IKZF3, CARMIL2, TCIRG1, TNFRSF1B, GRK6, IPCEF1, TAGAP, PPP1R16B, CLEC2B, CXorf65, TRDC, TYROBP, DUSP2, ARF6, CTB-133G6.1, IL27RA, TBCC, ABHD17A, TOX, SCML4, CD160
